MIR128-2 (Homo sapiens): relations recorded in curated interaction databases

MIR128-2 interacts with AIMP1 (BioGRID) [PMID 28431233]; AIMP2 (BioGRID) [PMID 28431233]; APOBEC3B (BioGRID) [PMID 28431233]; AQR (BioGRID) [PMID 28431233]; ATF1 (BioGRID) [PMID 28431233]; ATXN2L (BioGRID) [PMID 28431233]; C1QBP (BioGRID) [PMID 28431233]; CPSF1 (BioGRID) [PMID 28431233]; CPSF6 (BioGRID) [PMID 28431233]; CPSF7 (BioGRID) [PMID 28431233]; CSTF3 (BioGRID) [PMID 28431233]; DARS1 (BioGRID) [PMID 28431233]; DDX1 (BioGRID) [PMID 28431233]; DDX21 (BioGRID) [PMID 28431233]; DDX3X (BioGRID) [PMID 28431233]; DDX3Y (BioGRID) [PMID 28431233]; DHX36 (BioGRID) [PMID 28431233]; DHX37 (BioGRID) [PMID 28431233]; EDC4 (BioGRID) [PMID 28431233]; EIF2AK2 (BioGRID) [PMID 28431233]; EPRS1 (BioGRID) [PMID 28431233]; ESRP1 (BioGRID) [PMID 28431233]; FAM98A (BioGRID) [PMID 28431233]; FIP1L1 (BioGRID) [PMID 28431233]; FUS (BioGRID) [PMID 28431233].
MIR128-2 interacts with G3BP2 (BioGRID) [PMID 28431233]; HARS2 (BioGRID) [PMID 28431233]; HNRNPA0 (BioGRID) [PMID 28431233]; HNRNPA1 (BioGRID) [PMID 28431233]; HNRNPA2B1 (BioGRID) [PMID 28431233]; HNRNPA3 (BioGRID) [PMID 28431233]; HNRNPF (BioGRID) [PMID 28431233]; HNRNPH1 (BioGRID) [PMID 28431233]; HNRNPH2 (BioGRID) [PMID 28431233]; HNRNPH3 (BioGRID) [PMID 28431233]; HNRNPK (BioGRID) [PMID 28431233]; HNRNPL (BioGRID) [PMID 28431233]; HNRNPM (BioGRID) [PMID 28431233]; HNRNPR (BioGRID) [PMID 28431233]; IARS1 (BioGRID) [PMID 28431233]; IGF2BP1 (BioGRID) [PMID 28431233]; IGF2BP2 (BioGRID) [PMID 28431233]; IGF2BP3 (BioGRID) [PMID 28431233]; KARS1 (BioGRID) [PMID 28431233]; KNOP1 (BioGRID) [PMID 28431233]; LARP7 (BioGRID) [PMID 28431233]; LARS1 (BioGRID) [PMID 28431233]; LIN28A (BioGRID) [PMID 28431233]; LRPPRC (BioGRID) [PMID 28431233]; MARS1 (BioGRID) [PMID 28431233].
MIR128-2 interacts with MATR3 (BioGRID) [PMID 28431233]; MSI1 (BioGRID) [PMID 28431233]; MSI2 (BioGRID) [PMID 28431233]; MYEF2 (BioGRID) [PMID 28431233]; NOL6 (BioGRID) [PMID 28431233]; NONO (BioGRID) [PMID 28431233]; NUDT16L1 (BioGRID) [PMID 28431233]; NUDT21 (BioGRID) [PMID 28431233]; NUFIP2 (BioGRID) [PMID 28431233]; PDCD11 (BioGRID) [PMID 28431233]; PLOD1 (BioGRID) [PMID 28431233]; PTBP1 (BioGRID) [PMID 28431233]; PTCD3 (BioGRID) [PMID 28431233]; PUF60 (BioGRID) [PMID 28431233]; PUM1 (BioGRID) [PMID 28431233]; PUM2 (BioGRID) [PMID 28431233]; PURA (BioGRID) [PMID 28431233]; PURB (BioGRID) [PMID 28431233]; QARS1 (BioGRID) [PMID 28431233]; RARS1 (BioGRID) [PMID 28431233]; RBFOX2 (BioGRID) [PMID 28431233]; RBM12B (BioGRID) [PMID 28431233]; RBM14 (BioGRID) [PMID 28431233]; RBM14-RBM4 (BioGRID) [PMID 28431233]; RBM4 (BioGRID) [PMID 28431233].
MIR128-2 interacts with RTCA (BioGRID) [PMID 28431233]; RTCB (BioGRID) [PMID 28431233]; SART3 (BioGRID) [PMID 28431233]; SF3A1 (BioGRID) [PMID 28431233]; SF3B1 (BioGRID) [PMID 28431233]; SF3B2 (BioGRID) [PMID 28431233]; SF3B3 (BioGRID) [PMID 28431233]; SF3B4 (BioGRID) [PMID 28431233]; SFPQ (BioGRID) [PMID 28431233]; SPOUT1 (BioGRID) [PMID 28431233]; STRBP (BioGRID) [PMID 28431233]; SUGP2 (BioGRID) [PMID 28431233]; SYMPK (BioGRID) [PMID 28431233]; SYNCRIP (BioGRID) [PMID 28431233]; TAF15 (BioGRID) [PMID 28431233]; TENT2 (BioGRID) [PMID 28431233]; TRA2A (BioGRID) [PMID 28431233]; TRA2B (BioGRID) [PMID 28431233]; U2SURP (BioGRID) [PMID 28431233]; UPF1 (BioGRID) [PMID 28431233]; UTP20 (BioGRID) [PMID 28431233]; YBX1 (BioGRID) [PMID 28431233]; YBX2 (BioGRID) [PMID 28431233]; YBX3 (BioGRID) [PMID 28431233]; ZFR (BioGRID) [PMID 28431233].